chemokine receptor activity (GO:0004950)
Homo sapiens, miEAA, GO Annotations indirect mature

microRNAs (168):
hsa-miR-4778-3p, hsa-miR-6832-3p, hsa-miR-1269b, hsa-miR-125a-3p, hsa-miR-6780a-3p, hsa-miR-564, hsa-miR-6514-3p, hsa-miR-6867-3p, hsa-miR-3652, hsa-miR-4287, hsa-miR-6758-3p, hsa-miR-3672, hsa-miR-6514-5p, hsa-miR-1224-3p, hsa-miR-660-3p, hsa-miR-6813-3p, hsa-miR-4770, hsa-miR-1237-3p, hsa-miR-130a-3p, hsa-miR-4534, hsa-miR-665, hsa-miR-4279, hsa-miR-1245a, hsa-miR-5193, hsa-miR-942-5p,
hsa-miR-548bb-3p, hsa-miR-6833-3p, hsa-miR-5579-3p, hsa-miR-454-3p, hsa-miR-6868-3p, hsa-miR-7113-3p, hsa-miR-1236-3p, hsa-miR-6777-3p, hsa-miR-3182, hsa-miR-7111-3p, hsa-miR-378a-5p, hsa-miR-181d-3p, hsa-miR-455-3p, hsa-miR-502-5p, hsa-miR-6790-3p, hsa-miR-4685-3p, hsa-miR-301b-3p, hsa-miR-106a-3p, hsa-miR-6873-3p, hsa-miR-518a-3p, hsa-miR-511-5p, hsa-miR-4638-5p, hsa-miR-127-5p, hsa-miR-6778-3p, hsa-miR-4695-5p,
hsa-miR-146a-5p, hsa-miR-5197-5p, hsa-miR-150-3p, hsa-miR-3135b, hsa-miR-504-3p, hsa-miR-640, hsa-miR-4757-5p, hsa-miR-4539, hsa-miR-6769b-3p, hsa-miR-216a-3p, hsa-miR-25-5p, hsa-miR-3681-3p, hsa-miR-3183, hsa-miR-1248, hsa-miR-1307-3p, hsa-miR-4524a-3p, hsa-miR-627-3p, hsa-miR-548h-3p, hsa-miR-6878-3p, hsa-miR-8079, hsa-miR-204-5p, hsa-miR-6744-3p, hsa-miR-6807-5p, hsa-miR-4749-3p, hsa-miR-4691-5p,
hsa-miR-6737-3p, hsa-miR-548z, hsa-miR-183-5p, hsa-miR-6845-3p, hsa-miR-4430, hsa-miR-21-5p, hsa-miR-3666, hsa-miR-6516-5p, hsa-miR-4469, hsa-miR-214-5p, hsa-miR-6499-3p, hsa-miR-6749-3p, hsa-miR-130b-3p, hsa-miR-6515-3p, hsa-miR-744-3p, hsa-miR-335-5p, hsa-miR-4790-5p, hsa-miR-4301, hsa-miR-4768-5p, hsa-miR-3928-5p, hsa-miR-6811-3p, hsa-miR-296-3p, hsa-miR-8082, hsa-miR-532-5p, hsa-miR-4723-3p,
hsa-miR-8058, hsa-miR-122-5p, hsa-miR-129-5p, hsa-miR-551b-5p, hsa-miR-6864-3p, hsa-miR-8055, hsa-miR-1269a, hsa-miR-212-5p, hsa-miR-128-3p, hsa-miR-4294, hsa-miR-301a-3p, hsa-miR-7850-5p, hsa-miR-548m, hsa-miR-211-5p, hsa-miR-3934-5p, hsa-miR-6889-3p, hsa-miR-6792-3p, hsa-miR-203a-3p, hsa-miR-4633-5p, hsa-miR-6817-3p, hsa-miR-548d-3p, hsa-miR-26b-5p, hsa-miR-532-3p, hsa-miR-4454, hsa-miR-4659b-3p,
hsa-miR-500b-3p, hsa-miR-4529-3p, hsa-miR-4520-2-3p, hsa-miR-6840-3p, hsa-miR-5088-3p, hsa-miR-4708-5p, hsa-miR-7843-3p, hsa-miR-6881-3p, hsa-miR-6812-3p, hsa-miR-6756-3p, hsa-miR-6806-3p, hsa-miR-7157-3p, hsa-miR-5009-5p, hsa-miR-629-3p, hsa-miR-4680-5p, hsa-miR-3124-3p, hsa-miR-764, hsa-miR-9-5p, hsa-miR-4295, hsa-miR-3156-3p, hsa-miR-5008-3p, hsa-miR-6088, hsa-miR-6821-3p, hsa-miR-4315, hsa-miR-155-5p,
hsa-miR-188-3p, hsa-miR-510-3p, hsa-miR-3127-3p, hsa-miR-150-5p, hsa-miR-6879-3p, hsa-miR-1289, hsa-miR-4309, hsa-miR-6830-3p, hsa-miR-4797-5p, hsa-miR-548ac, hsa-miR-7110-3p, hsa-miR-143-3p, hsa-miR-618, hsa-miR-4635, hsa-miR-6875-3p, hsa-miR-3198, hsa-miR-4659a-3p, hsa-miR-6800-3p
